Life stage: 196 min post first-cleavage Ce
Species: Caenorhabditis elegans
Database: WormBase development annotations
Description: The time period encompassing the 196th minute post first cleavage at 20 Centigrade with respect to Sulston's lineage tree.
Identifier: WBls:0000307
Parent terms: is a occurrent; is a C. elegans life stage occurring during gastrulation; part of gastrulating embryo Ce

Genes expressed at this stage: WBPaper00040986 (111):
alr-1, aptf-4, attf-2, attf-4, B0310.2, C25D7.10, C50F7.5, cdc-5L, ceh-16, ceh-21, ceh-27, ceh-36, ceh-41, ceh-43, ceh-6, cep-1, cnd-1, cwn-1, dhhc-10, die-1, dpl-1, dpy-31, dsl-1, eef-1A.1, egl-27,
egl-5, elt-1, elt-2, elt-6, eor-1, F16B12.6, F21D5.9, fkh-4, gadr-1, glp-1, his-72, hlh-1, hlh-16, hlh-26, hlh-3, hmg-1.2, hmg-11, hnd-1, hsp-3, irx-1, isw-1, lgmn-1, lin-1, lin-11, lin-13,
lin-26, lin-32, lin-39, lir-2, lsy-27, mab-5, madf-10, mel-28, mep-1, mir-57, mml-1, mnm-2, moe-3, myrf-2, nfyb-1, nhr-171, nhr-2, nhr-23, nhr-25, nhr-49, nhr-57, nhr-67, nhr-68, nhr-69, nhr-79,
nob-1, pal-1, pax-3, pbrm-1, pes-1, pgp-2, pgp-3, pha-4, pros-1, R144.3, rbm-26, ref-1, ref-2, saeg-2, sdc-2, sdz-28, sdz-38, sea-1, skr-8, sma-9, sup-37, swsn-7, T22C8.3, tbx-11, tbx-35,
tbx-38, tbx-8, tbx-9, tlp-1, tps-2, ttx-3, unc-130, vab-7, zip-8, zip-9, ZK185.1
